Organism: Arabidopsis thaliana
Source: Gene Ontology annotations
Aspect: biological process
Evidence codes: IBA biological aspect of ancestor; IDA direct assay; IEA electronic annotation; IMP mutant phenotype

Genes annotated directly (2):
- MSL10 (mechanosensitive channel of small conductance-like 10): acts upstream of or within, IDA PMID:23112188 | involved in, IBA
- OZS1 (C4-dicarboxylate transporter/malic acid transport protein): acts upstream of or within, IMP PMID:18305484

Genes annotated directly: involved in, IEA (7):
- BOR4 (HCO3- transporter family)
- AT5G25430 (HCO3- transporter family)
- AT4G32510 (HCO3- transporter family)
- AT3G06450 (HCO3- transporter family)
- AT3G62270 (HCO3- transporter family)
- BOR5 (HCO3- transporter family)
- BOR1 (HCO3- transporter family)

Genes annotated directly: involved in, IBA (6):
AT2G17010, MSL4, AT2G17000, MSL6, MSL9, MSL5

Further genes annotated to more specific terms (30):
CLC-F, AT3G27930, CLC-E, AT1G25480, AT3G61320, VDAC2, AT5G37610, SLAH4, AT1G76405, CLC-D, SLAH3, AT2G45870, SLAH1, SLAH2, AT3G45700, VDAC5, ALMT9, VDAC3, CLC-C, AT5G33280, AT5G62290, AT3G45710, CLC-A, AT1G20816, ALMT12,
VDAC1, CCC1, CLC-B, VDAC4, AT2G41705

GO term: monoatomic anion transport
The directed movement of a monoatomic anion, into, out of or within a cell, or between cells, by means of some agent such as a transporter or pore. Monatomic anions (also called simple anions) are negatively charged ions consisting of exactly one atom.
Identifier: GO:0006820
Parent terms: is a monoatomic ion transport
Child terms with annotated genes: chloride transport (15); monoatomic anion transmembrane transport (30)
